Organism: Homo sapiens
Source: Harmonizome dataset NURSA Protein-Protein Interactions
Set type: interacting protein
Association: protein-protein associations by co-occurrence of proteins in complexes recovered using IP-MS
Measurement: protein complex by immuno-precipitation followed by mass spectrometry

Genes (4):
PPP2R1A, INTS6, ERCC1, INTS7

Gene set: PPP2CB
protein phosphatase 2, catalytic subunit, beta isozyme. This gene encodes the phosphatase 2A catalytic subunit. Protein phosphatase 2A is one of the four major Ser/Thr phosphatases, and it is implicated in the negative control of cell growth and division. It consists of a common heteromeric core enzyme, which is composed of a catalytic subunit and a constant regulatory subunit, that associates with a variety of regulatory subunits. This gene encodes a beta isoform of the catalytic subunit. [provided by RefSeq, Mar 2010] (NCBI Entrez Gene Database, 5516)
Link: http://www.ncbi.nlm.nih.gov/gene/5516
